positive regulation of homophilic cell adhesion (GO:1903387)
Mus musculus, miEAA, GO Annotations indirect mature

microRNAs (21):
mmu-miR-467h, mmu-miR-466f-5p, mmu-miR-410-3p, mmu-miR-466n-5p, mmu-miR-374c-5p, mmu-miR-466d-5p, mmu-miR-466j, mmu-miR-466m-5p, mmu-miR-466l-5p, mmu-miR-466i-5p, mmu-miR-344d-3p, mmu-miR-466h-5p, mmu-miR-374b-5p, mmu-miR-669m-5p, mmu-miR-467e-5p, mmu-miR-369-3p, mmu-miR-466k, mmu-miR-344e-3p, mmu-miR-511-3p, mmu-miR-677-5p, mmu-miR-466f
